Set: microtubule organizing center (GO:0005815)
Species: Drosophila melanogaster
Database: FlyEnrichr library GO Cellular Component 2018
Set type: genes annotated to a Gene Ontology cellular component

Genes (110):
- 14-3-3epsilon (14-3-3epsilon)
- ALiX (ALG-2 interacting protein X)
- alphaTub84B (alpha-Tubulin at 84B)
- ana2 (anastral spindle 2)
- asl (asterless)
- asp (abnormal spindle)
- aurA (aurora A)
- BBS1 (Bardet-Biedl syndrome 1)
- Brca2 (BRCA2, DNA repair associated)
- Bub1 (Bub1 kinase)
- Cam (Calmodulin)
- Cdc14 (Cell division cycle 14)
- Cen (Centrocortin)
- Cep135 (Centrosomal protein 135kDa)
- CG10874 (uncharacterized protein)
- CG15306 (uncharacterized protein)
- CG16896 (uncharacterized protein)
- CG17493 (uncharacterized protein)
- CG18190 (uncharacterized protein)
- CG2955 (uncharacterized protein)
- CG31802 (uncharacterized protein)
- CG32371 (uncharacterized protein)
- CG34417 (uncharacterized protein)
- CG42390 (uncharacterized protein)
- CG45105 (uncharacterized protein)
- CG7886 (uncharacterized protein)
- CG9286 (uncharacterized protein)
- chb (chromosome bows)
- Chro (Chromator)
- Cluap1 (Clusterin associated protein 1)
- Cnb (Centrobin)
- cnn (centrosomin)
- corto (corto)
- Cp190 (Centrosomal protein 190kD)
- CycB (Cyclin B)
- CycB3 (Cyclin B3)
- CycE (Cyclin E)
- DCTN1-p150 (Dynactin 1, p150 subunit)
- DCTN2-p50 (Dynactin 2, p50 subunit)
- del (deadlock)
- Dlic (Dynein light intermediate chain)
- Eb1 (Eb1)
- Fign (Fidgetin)
- fzr (fizzy-related)
- fzy (fizzy)
- gammaTub23C (gamma-Tubulin at 23C)
- gammaTub37C (gamma-Tubulin at 37C)
- Girdin (girdin)
- Grip128 (Grip128)
- Grip163 (Grip163)
- Grip75 (Grip75)
- Grip84 (Gamma-tubulin ring protein 84)
- Grip91 (Gamma-tubulin ring protein 91)
- hook (hook)
- Hsp83 (Heat shock protein 83)
- IFT20 (Intraflagellar transport 20)
- IFT46 (Intraflagellar transport 46)
- IFT54 (Intraflagellar transport 54)
- IFT57 (Intraflagellar transport 57)
- Kat60 (Katanin 60)
- Kif3C (Kinesin family member 3C)
- Klp10A (Kinesin-like protein at 10A)
- Klp59C (Kinesin-like protein at 59C)
- Klp59D (Kinesin-like protein at 59D)
- Klp61F (Kinesin-like protein at 61F)
- kst (karst)
- Lis-1 (Lissencephaly-1)
- Lk6 (Lk6 kinase)
- Map60 (Microtubule-associated protein 60)
- mats (mob as tumor suppressor)
- mira (miranda)
- Mps1 (Monopolar spindle 1)
- msps (mini spindles)
- Mst27D (Male specific transcript 27D)
- mud (mushroom body defect)
- ncd (non-claret disjunctional)
- Nek2 (Nek2)
- Neurl4 (Neuralized E3 ubiquitin protein ligase 4)
- niki (nimA-like kinase)
- Nin (Ninein)
- nudE (nudE)
- nuf (nuclear fallout)
- Nup358 (Nucleoporin 358kD)
- Nup50 (Nucleoporin 50kD)
- Oseg5 (Outer segment 5)
- p120ctn (p120 catenin)
- Patronin (patronin)
- pav (pavarotti)
- poe (purity of essence)
- polo (polo)
- Pp4-19C (Protein phosphatase 19C)
- Rab11 (Rab11)
- RanBP3 (Ran binding protein 3)
- Sas-4 (Spindle assembly abnormal 4)
- Sas-6 (Spindle assembly abnormal 6)
- sced (scrambled)
- sgg (shaggy)
- Sgt1 (suppressor-of-G2-allele-of-skp1)
- spas (spastin)
- spd-2 (spindle defective 2)
- spdi (split discs)
- ssp2 (short spindle 2)
- sstn (stepping stone)
- t-Grip84 (testis-specific gamma-tubulin ring protein 84)
- t-Grip91 (testis-specific gamma-tubulin ring protein 91)
- tacc (transforming acidic coiled-coil protein)
- Tbcb (Tubulin-binding cofactor B)
- toc (toucan)
- wake (wide awake)
- Wdr62 (WD repeat domain 62)
